Organism: Danio rerio
Source: FishEnrichr library Phenotype GeneRIF Predicted zscore
Set type: genes predicted for the term from their co-expression with genes already linked to it

Genes (97):
ackr3b, ajuba, akt2, amotl2a, and1, angptl2b, boc, cav1, cav3, cd2ap, cdh2, cdon, cemip2, chrnd, col11a2, col12a1b, col18a1a, col1a1a, col1a1b, col4a5, col4a6, creb3l2, cxcl12b, dld, dusp6,
egfl6, enc3, epha4a, ephb4a, ephb4b, fbn3, fgfr1a, fgfr2, flncb, fras1, frem1b, frem3, fzd2, gatm, gli1, gli2a, gli2b, hmcn2, hoxc9a, igf2bp1, isl2a, itga8, itgav, jam3b, krt8,
lama5, lamb1a, lfng, lum, mdka, mef2ca, meis1b, mmp14a, mmp14b, myh10, myh9a, myo18aa, myo18ab, myo1b, net1, ngs, notch3, ntn2, pard6gb, pdgfra, plod1a, plxnb2a.1, prdm5, prtgb, ptch2,
rab11a, rock2a, scrib, sdc2, sec31a, slit3, smyd1b, smyhc1, sox9a, sp9, sparc, thbs4b, tnnt2c, tnnt3a, tp63, vclb, vwa2, wls, wnt5b, yap1, ybx1, znf503

Gene set: hypochord
